Organism: Mus musculus
Source: MSigDB 2026.2.Mm, GO biological process

Members (9):
C4bp, Gpx1, Gpx2, Reg3g, Slc22a21, Slc22a5, Ugt2a1, Ugt2a2, Zp3r

Gene set: GOBP_RESPONSE_TO_SYMBIONT
response to symbiont
Exact source: GO:0009608
